GO term: adenine salvage
Species: Schizosaccharomyces pombe
Database: Gene Ontology annotations
Description: Any process that generates adenine, 6-aminopurine, from derivatives of it without de novo synthesis.
Identifier: GO:0006168
Synonyms: adenine salvage pathway
Parent terms: is a purine nucleobase salvage; is a adenine biosynthetic process
Aspect: biological process
Evidence codes: IBA biological aspect of ancestor; IEA electronic annotation

Genes annotated directly (1):
- apt1 (adenine phosphoribosyltransferase): involved in, IEA; IBA
